Organism: Homo sapiens
Source: ChEA3 tissue library, heart
Content: genes co-expressed with the factor in samples of this tissue

Co-expressed genes (300):
ZNF562, CYB5R5, ANKAR, MYO9A, WDFY3, ASH1L, AL023806.1, HERC1, KLRD1, CEP350, ATAD2B, ZNF782, SCAF8, RP11-176H8.1, RTTN, SMG1P3, POU5F2, ZNF236, MYCBP2, RAPGEF6, C4BPB, MBD5, STK33, CCDC122, BIRC6,
DDX60L, MACF1, SPATA6L, TNRC6B, SHC4, RP11-169L17.3, ANKRD17, SPG11, CCDC144BP, GDAP2, BDP1, STK3, CCDC30, UTRN, LNPEP, SETX, LINC02898, ZNF426, MAP3K4, RP11-536C10.3, LRRTM2, VCPIP1, MKLN1, ALS2, AKR1B15,
UBR2, KYNU, ZNF234, ARFGEF2, ZNF557, RP11-454F8.2, KMT2C, KIAA0825, ZBED6, RALGAPA1P1, GPR18, AGO3, RP1-76C18.1, LCLAT1, OMG, CEP112, ZNF460, HELB, APC, PDE6A, METTL25, EPPIN, CTCFL, TCEANC2, ZFYVE26,
VPS13B, UBN2, MTRFR, DYRK1A, REV3L, RAPGEF2, SETD2, FGD4, ERVW-1, HEATR5B, UBR5, SLC60A2, HECTD1, ZNF780A, LPP, CEP192, ADGRB3, BLTP1, TAS2R30, LATS1, HNRNPA1P54, TRPM7, PGBD2, ZNF233, OXNAD1,
C6orf163, HTN3, TMEM212, SYNE2, ZNF26, CLN5, ZNF81, FNIP1, DST, CHD6, PCM1, CDKAL1, CLDN20, ARFGEF1, MLH3, CEP43, ZC3H11D, ERCC6L2, ZNF772, TTC21B, NOL9, NPFFR1, CSMD3, EMSY, TAS2R18P,
OTULIN, B3GALNT2, ERC1, PABPC1P11, NF1, RASAL2, LRRC57, UBR1, RUFY2, ZNF250, CDKL5, RALGAPA1, BRAF, ZNF451, ZC3H12C, CENPC, ZNF445, KIR3DX1, TUT4, ZNF568, APOL4, SPTBN1, MPDZ, DENND4C, INO80D,
ZNF333, HYKK, EFCAB6, ZNF283, CNTRL, NIPBL, BMPR2, RP11-203I2.2, ZSCAN30, PRSS48, PRH2, ZDHHC15, C8orf34, PCNX1, NCOA2, NCKAP5, ZZEF1, USP34, PCDH9, AC000367.1, RANBP2, NBEAL1, COL10A1, ASB3, PLCB1,
TBC1D32, CHD9, ZNF483, POTEC, USP45, ZNF559, MAGI1, ZFX, DMD, SSH2, TDRD3, SZT2, CYP4F8, N4BP2L2, ZNF91, DDX18P1, TMC2, RP11-9J18.1, RP11-631M6.3, KLF12, ZNF507, DEPDC5, PDS5B, PIK3C3, KANSL1,
PLXNC1, CNKSR3, CAMSAP2, MAP3K2, NR2C2, RNF180, TRAPPC8, RP11-329J18.4, HECW2, TIGD1, ZKSCAN3, ATF7IP, FBXO15, GVQW1, ITPR1, PCDHA4, BRD10, MDM4, GNL3L, GPR137C, PDE12, PHC3, AC006994.1, UGT1A1, STAG1,
APOBEC4, RALGAPA2, AKAP11, GFOD2, GIGYF2, NAPG, FAM221A, ZNF805, RGR, GK5, ITK, SMG1P5, RP11-274B21.1, SAG, RP11-330C7.3, OPHN1, RP4-814D15.1, AKAP9, CHRM5, LHFPL5, SMG1P1, SFMBT2, ANKRD36C, PPP1R9A, SMG1,
VPS8, CRYBG3, ANGEL2, AC073333.1, AC007256.5, SCAF11, ANKRD44, PRDM15, RP11-506H20.2, ZNF510, HSPD1P11, NXNL2, INVS, ZNF619, AHNAK, UBE4A, ZNF431, IFT172, TMEM213, DNAJC13, TBC1D31, KATNAL2, DLG2, MED13, UTP20,
TCEANC, RNF138P1, GLIPR1L2, VPS13C, INSYN2A, AHCTF1, RBMS3, SLC12A2, NBAS, DDX6, HCFC2, PUS10, ZNF527, NFIB, ATP1B1P1, USP25, PLEKHA3, SPICE1, FAT4, GYG2P1, ECPAS, RAB11FIP1P1, DGKH, EFHC1, USF3

Transcription factor: ZNF407 (zinc finger protein 407)
